Organism: Gallus gallus
Source: Gene Ontology annotations
Aspect: cellular component
Evidence codes: IEA electronic annotation

Genes annotated directly (3):
- GRIN1: part of, IEA
- GRIN3A: part of, IEA
- GRIN3B: part of, IEA

Further genes annotated to more specific terms (21):
SHISA6 VWC2 GRIN2C GRIA1 GRIN2B SHISA8 GRIK3 VWC2L SHISA9 HTR3A GRIK1 GRIN2A OLFM3 GRIK4 GRIA4 GRIA2 CACNG3 KBP CACNG2 GRID2 CACNG4

GO term: neurotransmitter receptor complex
Any protein complex that is capable of functioning as a neurotransmitter receptor.
Identifier: GO:0098878
Parent terms: is a plasma membrane signaling receptor complex
Child terms with annotated genes: ionotropic glutamate receptor complex (23); serotonin-activated cation-selective channel complex (1)
